Set: ARG80
Species: Saccharomyces cerevisiae
Database: YeastEnrichr library GO Biological Process 2018
Set type: genes annotated to a Gene Ontology biological process

Genes (68):
MED11, RPN4, RTG2, BAS1, SRB5, ASH1, PAH1, SPT16, SKS1, CCR4, PDP3, OPI1, NDT80, RTG3, CDC7, VID28, CAM1, SPT23, SOK2, WAR1, SWI3, SRB8, SCC2, ABF1, NUT2,
SWI1, HAP5, GON7, NCB2, PGD1, SNF12, PHD1, NAP1, NPL3, YNG1, SIN3, TEC1, FKH2, SWI6, THI3, THI2, FKH1, YLL054C, FZF1, CST6, GIS1, HAA1, ASG1, KAE1, SIN4,
IFH1, SRB2, DCP2, SRB6, SNF11, GPB2, CKS1, YTA7, RGM1, NDD1, SRB7, CEG1, RTG1, IME1, SRB4, TOG1, SGF29, RTF1
